# PMC6276789-NIHMS1510876-supplement-2.xlsx-Down In Cdh1 Ko V Other Pik3Ca-Down In Cd1- - Pik3Ca Tumors Compared To Pik3Ca Tumors With Intact Cdh1

Organism: Homo sapiens
Source: Enrichr library Rummagene signatures
Set type: gene sets mined from supplementary tables of open-access papers
Resource: https://rummagene.com/

Labelled down (553):
ADCY6 TXNRD3 SLCO4A1 GPT CCNT2 ANKS1A CHD8 BRD8 PEX5L SPAM1 DKKL1 PDE9A EVPL RHOT2 AGAP1 KRT27 DBT ELP6 MYO5C PNN RUNDC3A SCT AQP11 PPP1R14D ENY2
GAD2 MYH11 RRN3P2 ELOVL3 EIF2S2 CAMP ATP5F1D TFDP2 RTN1 CAPRIN2 OTOP3 MYL10 DNAJC7 GIP GRIFIN USP32 SLC23A3 KIFC2 HACD1 SLC47A2 SLC7A3 VTI1A SLC23A1 CSPP1 BAZ2B
ADAMTS18 PPM1B POLR2G PFKFB2 COX17 TMEM101 CCAR1 QRSL1 RNASE1 MEST RPS19BP1 PADI3 KNDC1 SEMA4G DBI NKPD1 H2AC25 DNASE1L2 MRPL12 FHOD1 ZCCHC12 MAP3K1 SLC22A23 AAK1 TMEM54
ADAMDEC1 KRT1 COX7A2P2 ABHD11 CPS1 DDT TRIM10 CBR1 CLIC3 TRIM24 POLR1A VARS2 UBE2E2 CCIN CTNNB1 FETUB ATP5MK SYT16 PHYHIP STYK1 AWAT2 REEP6 KRT28 APC THEM5
ZNF280D ACOT13 CEP57 JAGN1 CDC26 H2AZ1 RASSF6 DAAM1 DAPL1 TPT1P8 TACO1 RPS6KL1 DRD4 NKAIN4 RNF43 SURF2 TUBE1 SHBG CRYM UPP2 EIF4EBP3 DIABLO GFOD1 SCAF4 EXTL1
SMCP MYOZ2 GJB6 ATP5IF1 MRPL53 EEF1G ACSBG1 SLC71A1 HDAC6 HDAC4 SLC34A3 LRRC4C MRPS22 SULT1E1 GRPEL1 MPP3 CDH1 SNAP25 PKLR PEX13 CHCHD3 RPL23 ERCC5 CHKA COX7A2
AMPH DEGS2 SCGB3A1 NDRG2 HDHD3 ZBTB40 MPI EPHA5 GPD2 ABCG5 CPLX1 ITGA9 TIAL1 GARNL3 NADSYN1 CLPP OTC MTHFSD ARHGAP12 ORC2 HGH1 CSTF3 CALML3 NEFM SMPD4
TM4SF20 NOTCH3 SFTPC TIMM44 RPRM CIDEA MAPK13 MFSD2A RNF186 APOC2 UTRN IQCB1 ALKBH7 KRT71 PRPF39 CSF3 SLC6A1 UQCRQ UPF3B GCKR IGF2 ESRRA BCAS1 WNT6 GTF2H5
DCXR CAMSAP2 ECHDC2 MPP7 MAP3K9 SPRR4 TATDN1 VGLL2 PANK4 PTGDS MCEE TMEM116 NDUFB2 ENTPD3 SNAPC4 ABCC2 TRIM29 CASKIN1 CSAD FSCN3 CECR2 CGN MBTD1 MRPL10 SLC51A
PPP6R3 TLR9 PHB1 FHL3 IFITM5 PER2 HRNR ATAD5 RNF111 F13B PPARA BAG2 CRP NDUFB9 LCAT LEAP2 PAFAH2 MSI1 SF3B3 FAM3B AFDN BIRC6 S100A3 NRK FOLR1
PPFIBP2 NET1 RNF128 RRN3 CCDC13 ACER1 RHBG RBM26 PACSIN3 MYL6B EDAR LONP1 DPF1 NKX2-1 PIP5K1B TRMT13 SENP6 GRTP1 NDUFA12 TNFRSF19 SRRM1 TST MRPS35 CLOCK PCBD1
PLAAT5 SERPINF2 IRX4 NKAIN3 MTPAP RAD9B TXN2 PUF60 ITIH3 ERMAP SOWAHA THOC2 ACAD8 AHCY DCLK2 CLDN12 COX8A RTBDN GPKOW FGB FEM1B HAP1 KRTAP5-2 ECHDC3 DUS1L
PEX1 FGA EPN2 SERPINA7 BDH1 TAF1D PHLDA2 YOD1 TRMU NRGN CREBZF RLBP1 ERMN LUC7L COL20A1 FSD1L PDLIM4 MRPL54 ECHS1 PDE6B TBC1D23 THRAP3 CLDN18 MICAL2 RPL27A
MAP3K7 CST8 RC3H2 MOB1B TPT1 EXOSC7 RBP2 MAPT COX6B2 RSPH4A ATCAY KIAA1217 RAB14 YLPM1 HOPX SLC19A2 RBM25 SBNO1 HDDC2 KRT10 IGLL5 CRYGN ATP7B APOF APOOL
DUSP4 ZCCHC18 TOP1 MYCBP HYI HLF H1-6 SLC5A3 ELANE GLA NCK2 KDM3A CDH24 PPL POU5F2 RAB12 ITGA6 WNT3 BCAN BEX3 ADD2 RPAP1 FLVCR2 SSB GUCA1B
PLG ANKRD24 NPB HSF2BP SAMD10 SERPINB11 COX6B1 DECR2 PSAT1 PDK1 MED13 KRTAP17-1 NRIP1 HAND1 ATP2C2 ODAM EFNA3 RNF207 CDH3 PCGF6 TNIK CENPV RGS9 SPINK4 CDC14A
PTBP2 KRTAP5-10 ERBIN KLHDC2 BRAF TEAD2 KRT32 CTDSPL DACH2 APOC4 CLDN1 POLB ETNK2 TOP1MT GC DCPS SERAC1 F2 ERC2 RBP3 DUSP16 MSH2 ADAT2 GDF2 ESRRG
PGK2 DDTL FABP1 CDK3 DENND1B SCGB1A1 USP6 LRRTM3 NR1I2 ERRFI1 APPL2 MYLK ALAS2 L2HGDH BCORL1 TPM2 GALK1 CHUK SCNN1G PSORS1C2 LGALS12 COX7B SCNN1B ALDOB GLO1
TNS1 TMPRSS4 UNC45A PSD2 MUC2 MKLN1 SLC4A1 FAN1 MIX23 CNN1 PPARGC1B ANXA9 ALDH3B2 HSD17B2 KLK5 XRCC3 PSTK ZMYND10 KCNA7 KYAT1 FREM2 ALOXE3 KCNN2 HDGFL2 PEMT
SLC38A5 IGLL1 NUP155 COQ4 GSS DIP2B DLK1 SHD CLASRP SLC34A1 TRIT1 ESRP2 CNNM1 CTRC FRYL ELAVL4 PKP4 CNOT4 GPX6 ULK3 MAGI1 DTWD1 KRT33A DSC1 HRG
WNK4 PPAN-P2RY11 PNOC SLC24A5 METRN FBXO32 TRIP12 KDM8 PBX1 NPFF LARP4 SLC47A1 ELOVL4 RSPH14 PPIP5K1 SAP130 IGSF9 MASP2 SLC25A27 H1-8 DAP3 HADHA PHF21A TNNI3 CTNNA1
EXOC1 MICALL1 KRT15 SETD4 GOLT1A IRF2 PSRC1 IL25 UPB1 LAMA5 PPAT HPX FTCD SLC4A9 CLCN2 SPP2 NOS1AP PPAN TUBA8 KRTAP5-7 CUX2 DHRS2 EGFL6 TANGO6 BRWD1
SLC26A4 LPP MYH3

Study: PMC6276789
